Organism: Homo sapiens
Source: Harmonizome dataset HMDB Metabolites of Enzymes
Set type: metabolite
Association: protein-metabolite associations by manual literature curation
Measurement: association by literature curation

Genes (34):
APOA1 APOA4 APOA5 APOB APOC3 APOE CD36 CEL CES1 CETP CPT1A CPT1B CPT2 DGAT1 DGAT2 LIPA LIPC LIPE LIPF LIPG LPL MGLL MOGAT1 MOGAT2 MOGAT3
MTTP P4HB PLB1 PNLIP PNLIPRP1 PNLIPRP2 PNPLA3 PNPLA4 SLC27A1

Set: TG(16:0/20:2n6/22:5(7Z,10Z,13Z,16Z,19Z))
Link: http://www.hmdb.ca/metabolites/HMDB44330
